Central hypotonia
Homo sapiens, DisGeNET, curated associations

UMLS: C1842364
Class: Finding

Associated genes (6):
- MN1 (MN1 proto-oncogene, transcriptional regulator): score 0.30; GENOMICS_ENGLAND; 1 papers
- IQSEC1 (IQ motif and Sec7 domain ArfGEF 1): score 0.30; GENOMICS_ENGLAND; 1 papers
- P4HTM (prolyl 4-hydroxylase, transmembrane): score 0.30; GENOMICS_ENGLAND; 1 papers
- OXR1 (oxidation resistance 1): score 0.30; GENOMICS_ENGLAND; 0 papers
- FHIP2A (FHF complex subunit HOOK interacting protein 2A): score 0.30; GENOMICS_ENGLAND; 1 papers
- NTNG2 (netrin G2): score 0.30; GENOMICS_ENGLAND; 1 papers
